mitotic metaphase plate congression (GO:0007080)
Drosophila melanogaster, FlyEnrichr library GO Biological Process 2018

Set type: genes annotated to a Gene Ontology biological process

Genes (18):
- cana (CENP-ana)
- Cenp-C (Centromeric protein-C)
- chb (chromosome bows)
- cid (centromere identifier)
- cmet (CENP-meta)
- dup (double parked)
- Kmn1 (kinetochore Mis12-Ndc80 network component 1)
- Mad1 (Mitotic arrest-deficient 1)
- Mis12 (Mis12)
- Ndc80 (Ndc80)
- Nnf1a (Nnf1a)
- Nnf1b (Nnf1b)
- nudE (nudE)
- Nuf2 (Nuf2)
- Nup44A (Nucleoporin at 44A)
- polo (polo)
- Pp1-87B (Protein phosphatase 1 at 87B)
- Spc25 (Spc25)
